lysophosphatidylethanolamine acyltransferase activity (GO:0071618)
Mus musculus, miEAA, GO Annotations indirect mature

microRNAs (5):
mmu-let-7b-5p, mmu-miR-181a-5p, mmu-miR-30e-5p, mmu-miR-324-3p, mmu-miR-425-5p
